microRNA set: RAB44
Species: Homo sapiens
Database: miEAA, miRTarBase mature

microRNAs (8):
- hsa-miR-4535
- hsa-miR-4691-3p
- hsa-miR-711
- hsa-miR-22-3p
- hsa-miR-361-3p
- hsa-miR-4776-5p
- hsa-miR-449b-3p
- hsa-miR-6859-3p
